# Trauma and Stressor Related Disorders

Organism: Rattus norvegicus
Source: Rat Genome Database disease ontology annotations
Evidence codes: IEP expression pattern

Disorders in which exposure to a traumatic or stressful event is explicitly a diagnostic criterion.

Genes annotated directly (3):
- Mir222 (microRNA 222): disease progression, IEP PMID:22078298
- Pak1 (p21 (RAC1) activated kinase 1): disease progression, IEP PMID:22078298
- Src (SRC proto-oncogene, non-receptor tyrosine kinase): disease progression, IEP PMID:22078298

Further genes annotated to more specific terms (50):
Ache, Ank3, Bax, Bcl2, Bdnf, Cacna1c, Casp12, Casp9, Cnr1, Cnr2, Crhr1, Crp, Dlg4, Drd1, Drd2, Erbb2, Erbb4, Faah, Fkbp5, Fos, Gfap, Gria2, Grin2a, Hdac5, Hspa5,
Htr2a, Il2, Il6, Mdm2, Ncam1, Nfkbia, Ngf, Nr3c1, Nr3c2, Nrg1, Nrg1<Tn(sb-T2/Bart3)2.183Mcwi>, Ntrk2, Oprd1, Oprk1, Oprl1, Oprm1, Pdia3, Pnoc, Pomc, Sigmar1, Syp, Tnf, Tph1, Tph2, Wfs1

Identifier: DOID:9004763
Parent terms: is a disease of mental health
Child terms with annotated genes: adjustment disorder (1); acute stress disorder (25); stress-related disorder (29)
